ZNF658 (zinc finger protein 658)
Homo sapiens, ChEA3 tissue library, hematopoietic

Content: genes co-expressed with the factor in samples of this tissue

Co-expressed genes (300):
USP32P3, CYP2A7, OR2AG2, RP11-433P17.1, RP11-325E14.5, ZPBP, RPL7P32, CTD-2192J16.15, CEACAMP5, RP11-562I5.1, PHKA1P1, FFAR4, RPS3AP26, RPL7P23, EEF1A1P11, RPS3AP5, RPS3AP6, CAGE1, RPL7P1, RPL21P11, OCLN, RPL21P119, RPL7P6, TCF23, GPR179,
RPL7P9, RP1-272E8.1, AC002075.4, AC079250.1, RP13-585F24.1, EEF1A1P13, AC010468.1, EEF1A1P19, RPL7L1P3, RP11-50D9.1, RP11-355O1.7, CLK3P2, RHOT1P1, HAMP, EEF1B2P6, RPL21P120, SCN1A, DENND2A, NPHS1, RP11-16F15.2, EEF1A1P9, LRRC74BNL, EEF1A1P6, RPL4P5, RPL21P39,
FER1L4, RP11-51O6.1, MOGAT3, RPL7P44, RPL12P8, NMNAT1, RP11-151F5.2, WDR93, CTRC, RP11-160K17.1, CYP17A1, PRAMEF28P, AC006386.1, AC012005.1, AC006335.10, TSPY18P, TSPY19P, RP11-69L16.5, ZDHHC8BP, RP11-507A3.1, PIGR, RPSAP12, RP11-153F5.2, AC137527.2, RP11-373F14.2,
AC087499.8, RP1-202I21.3, FAM27B, RP11-564H18.1, RP11-529J17.5, FXYD6P3, RP11-627K11.5, AC005042.1, AC006499.9, AC007322.5, AC008622.1, AC008641.1, AC011380.1, AC012363.1, AC016734.1, AC018902.1, AC022210.1, AC026449.1, AC055866.1, AC069499.1, AC073130.2, AC091304.1, AC098784.1, AC104581.1, AC105009.1,
AC126407.1, AL049872.1, AL138751.1, AL158839.1, AL356135.1, AP001888.1, CR759815.1, CR847794.1, CT476828.15, CT476828.7, CT476828.8, CTD-2031P19.4, GU182354.5, GU182358.3, HCG19P, IGHD1-1, IGHD1-14, IGHD1-20, IGHD1-26, IGHD1-7, IGHD1OR15-1A, IGHD1OR15-1B, IGHD2-21, IGHD4-11, IGHD4-17,
IGHD4-23, IGHD4-4, IGHD4OR15-4A, IGHD4OR15-4B, IGHD5-12, IGHD5-18, IGHD5-24, IGHD5-5, IGHD5OR15-5A, IGHD5OR15-5B, IGHD6-13, IGHD6-19, IGHD6-25, IGHD6-6, IGHD7-27, IGHV1OR16-2, IGHVIII-22-2, KRT18P53, NMTRS-TGA3-1, RP1-66C13.2, RP11-145M9.2, RP11-157B13.10, RP11-23E10.5, RP11-324E6.8, RP11-395E19.5,
RP11-432M8.4, RP11-435I10.6, RP11-467N20.8, RP11-552E4.4, RP6-166C19.17, RP6-166C19.18, RP6-166C19.20, RP6-166C19.23, RPL41P5, TRBD1, TRDD1, TRDD2, TRDD3, TSPY16P, USP9YP22, USP9YP24, WI2-1043J20.1, GS1-388B5.8, AC087651.1, RP11-17E15.1, TSPY21P, AC063956.1, AC063956.2, IGHVII-62-1, RP11-483E23.12,
RP11-536P16.11, CH17-184J24.5, GU182354.3, AC010154.2, CYP3A137P, CTD-2057D4.2, TRAPPC2P9, ELOCP13, RP13-177J6.1, RP13-177J6.2, KRTAP9-11P, CT47A6, RP1-37N7.7, RP11-42I10.3, EEF1A1P22, CTB-147N14.7, RP11-105L10.1, CTD-2579N5.4, DUX4L12, RP5-1193P9.2, RP11-485B17.12, KRTAP5-14P, RP4-608O15.3, AP000351.4, CH17-223I5.7,
RP11-790L1.3, RP11-1236K1.11, AGPAT5P1, REXO1L4P, AL135842.1, AC007557.5, RP11-492L8.1, SLC25A1P2, RP11-75A5.1, RP11-932O9.3, RP6-166C19.12, RP6-166C19.13, RP6-166C19.15, RP6-166C19.16, RP6-166C19.19, RP6-166C19.21, KSR1P1, RPS27AP14, RP11-568A7.1, SAMD5, RP5-901A4.5, RP1-209B9.2, ELOCP4, RP11-657G5.2, RP5-1014O16.9,
GU182353.5, RP1-232L24.5, ELOCP5, RP11-144A16.4, AC009947.2, GU182355.5, RP11-175B9.3, RP11-726G23.8, RP11-167H9.1, RP11-1437A8.2, PLA2G12AP2, EML1, RP1-138A5.2, RP11-1437A8.7, RP11-23E10.7, AC004386.3, RP11-484M3.5, CTD-2194M22.1, RP11-700E23.3, RP11-521D12.4, FITM2, RP11-450H5.4, RP11-475F14.1, USP9YP8, GU182352.6,
DEFB117, RP1-107N3.2, SLC29A4, RP11-468N14.8, CTC-457E21.7, ELOCP10, ELOCP34, STMND1, WBP1LP5, RP3-393B19.1, RP11-14J16.1, OR9G2P, GGT6, RP11-121C1.1, TRIM60P10Y, RP13-359K18.1, MTCO3P46, ELOCP17, AC007274.5, RP11-370P15.1, AC006445.1, CRPP1, RP11-148O7.2, HLA-DQB3, AC009518.3,
MTND5P22, RCC2P2, RP4-667H12.4, MRPS17P3, RBM22P7, RP13-34L8.8, HMGN1P34, RP11-510N19.3, IGHVIII-25-1, RP5-1021I20.7, RP11-37O16.8, ELOCP11, ELOCP16, TAAR7P, AC009121.1, MTND4LP3, RP11-955H22.2, CTD-2331H12.9, AL133475.1, AC007274.2, IGKV3-34, RP11-613M5.2, HLA-N, RP11-468N14.3, RP11-366N18.2
